Burn infection
Homo sapiens, DisGeNET, all sources

UMLS: C0548923
Class: Disease or Syndrome

Score below 0.1, mostly text-mined (7):
- FGF2 (fibroblast growth factor 2)
- FGF3 (fibroblast growth factor 3)
- POLG (DNA polymerase gamma, catalytic subunit)
- VEGFA (vascular endothelial growth factor A)
- SLC9A6 (solute carrier family 9 member A6)
- TWNK (twinkle mtDNA helicase)
- INTS2 (integrator complex subunit 2)
